Inositol Metabolism
Homo sapiens, PathWhiz, Enrichment Map gene sets

Identifier: PW088261

Genes (21):
PIK3R4 IMPA1 VAC14 ITPKA MIOX IPMK INPP4A PTPMT1 BECN1 PI4KA MINPP1 AMBRA1 ITPK1 SYNJ1 PIK3CA PLCD1 CCT3 ISYNA1 INPP1 SACM1L IPPK
